Organism: Caenorhabditis elegans
Source: WormBase anatomy annotations

Genes expressed here (1):
- dig-1 (Mesocentin): WBPaper00028377

Structure: SM3L.apa
post-embryonic cell of pedigree SM3L.apa
Identifier: WBbt:0007341
Parent terms: is a post-embryonic cell
